# Vsig10

Organism: Mus musculus
Source: miEAA, miRTarBase mature

microRNAs (12):
mmu-miR-10a-5p mmu-miR-10b-5p mmu-miR-1195 mmu-miR-139-5p mmu-miR-3058-5p mmu-miR-3082-5p mmu-miR-3089-5p mmu-miR-339-5p mmu-miR-5135 mmu-miR-706 mmu-miR-759 mmu-miR-804
